P04396 Vitamin D metabolism and pathway
Mus musculus, miEAA, miRWalk Pathways mature

microRNAs (1):
- mmu-miR-298-5p
